# TCF4

Organism: Homo sapiens
Source: Harmonizome dataset JASPAR Predicted Human Transcription Factor Targets 2025
Set type: transcription factor
Association: target gene-transcription factor associations predicted using known transcription factor binding site motifs
Measurement: association by computational motif search

transcription factor 4. This gene encodes transcription factor 4, a basic helix-loop-helix transcription factor. The encoded protein recognizes an Ephrussi-box ('E-box') binding site ('CANNTG') - a motif first identified in immunoglobulin enhancers. This gene is broadly expressed, and may play an important role in nervous system development. Defects in this gene are a cause of Pitt-Hopkins syndrome. Multiple alternatively spliced transcript variants that encode different proteins have been described. [provided by RefSeq, Aug 2011] (NCBI Entrez Gene Database, 6925)

Genes (2500):
H3C7, KRTAP5-7, VDR, PROC, CCDC166, RFX2, UBL4A, TSTD1, EPPK1, TSPY10, MOCOS, KRTAP4-11, KRTAP4-3, MCTP1, SRMS, H4C15, PDE4C, KRTAP4-6, CHD9NB, KRTAP5-11, SLC38A1, KCNG2, DNER, TGFBRAP1, SEMA5A,
POTEB3, FZR1, SCGB1C2, CENPS-CORT, TACR1, TEF, PRR20E, CT45A8, LYNX1, FAM9A, ITM2C, DGCR6L, SPNS1, ZBED1, DHRSX, KDM6B, MPZ, UBE2L3, KRTAP4-12, SHOX, GLIS2, NOXA1, LRRC26, GOLT1A, LCN10,
SPTB, RHOD, CALY, H2AC11, SLURP1, SOCS1, CDH15, RGS9BP, SFTPA2, GALNT18, ZNF835, NME3, PNMA6A, CCDC169-SOHLH2, SFTPB, TERT, CHD6, ENO1, PABPC1L2B, LMBR1, SFTPC, ANHX, PLCXD1, MROH6, EXD3,
SOWAHB, YDJC, TIMCC, MDK, LY6D, P2RY8, GPS1, QRICH2, COL9A2, RAB11FIP1, ANXA8L1, SCAP, RASGEF1A, EDF1, SEC14L2, LRRC14, USP48, ECI1, FXYD2, TRPV3, C2CD2, LYNX1-SLURP2, POFUT2, EPHA6, PRKCSH,
LILRA6, FXYD7, NDUFAB1, IQSEC2, AIFM2, OTOP1, TAPBPL, ANKS6, RAB40B, ERLN, MAP3K9, LRRC8E, TPGS1, KCNH8, NPY4R2, FLII, SCARA5, POTEF, LY6L, DDX28, ZCCHC2, LRP5, SMIM44, TALDO1, CASTOR1,
UQCC2, STK39, KRT76, PCDH8, IGLL1, LGI3, PPP1R9B, P2RX5, C1QTNF5, DPEP3, KRTAP4-4, TEX28, TKTL1, GAL3ST3, TBC1D3G, DUT-AS1, CNKSR3, ASTL, POTEG, CLUL1, CFAP298-TCP10L, EGFL7, KCNJ11, FYB2, MIF4GD,
GLP2R, GSG1L2, PRKAR1B, EIF2AK2, SCGB1D1, LGALS9C, RHPN2, RAB4A, BOLL, JAKMIP3, SCYGR7, SLC52A3, PPP1R13B, LMO1, DACT2, RECQL4, SLC47A1, DLL1, TBC1D9B, FBXL15, SLC9A7, CTAG1B, PROM1, METAP1, WDR27,
ZNF667, HNF1A, KRTAP5-2, COBL, RNF14, SLC6A20, PSIP1, GNB3, KLHL30, RETREG1, BRICD5, TIMP2, ASPH, SLC46A1, NUBP2, PTTG1IP, ZP4, ANKRD34B, CYP2W1, USP4, WNT3A, DMPK, CTAG2, APOBR, C1QL1,
POLR1D, KCNMB3, NOA1, POLR2B, PHPT1, ASB1, RIMBP3C, SAPCD2, ZNF70, CCDC154, SLC1A7, MAN2C1, KRTAP10-3, SLC7A5, ADAMTS5, KYAT1, NR0B1, C1QL3, CRACDL, ITGA11, ACTL7B, FBP1, BCL11B, SOAT1, SLURP2,
QDPR, TCIRG1, ANKMY1, PLXNB3, HRURF, SNRPD2, DDN, POLRMT, CEP104, COL18A1, VAV2, TMEM97, TPSG1, ATP4B, SHARPIN, RGS11, F8A3, CLSTN1, GALP, EXOC8, TRAM1, DRC4, SCO2, TNFRSF18, ZFR2,
MMACHC, LHX9, ARL6IP4, SEC14L3, IGF2, CERK, USP9Y, ALK, LRIG1, TNFRSF14, SLC66A2, RET, DCHS2, ACTG1, H3C13, SLIT3, KRTAP10-11, KRTAP4-8, KRTAP4-5, CDNF, DPEP2, TMEM213, CBFA2T3, KRTAP9-7, LDHAL6A,
GDE1, CFAP298, INHBA, GSAP, TPSD1, HDDC3, BTBD6, ARC, PWWP2A, SCYGR5, GPM6B, KCTD11, ITSN2, DENND2D, RNASE1, ICMT, PIM2, MRPS34, ZNF212, FLT3LG, HAGHL, ADARB2, COL6A2, REPS1, IL9R,
UBTD1, WFIKKN1, CYP4B1, UCMA, SEMA3G, SLC29A2, PDF, SH3GLB2, RERE, IGFALS, TEX38, MORN1, ZNF367, ABCA3, TMC6, MBD1, SIM2, CGREF1, NSMCE4A, ARID3A, ATP2B4, SLC1A6, CABP7, DSCAM, CLTCL1,
WNT10A, RSPH6A, CIRBP, SACK1H, MTUS1, PLIN5, PGLYRP1, ANO9, C1QTNF1, ATP8B1, KRTAP10-10, KLHL18, TBC1D28, EPB41L3, ZNF692, AK8, GPR179, TMT1B, GNG13, TTC39A, ITGB8, RAB6B, ARL4C, OBSL1, KREMEN2,
PRICKLE1, KIF12, IGFN1, LRP11, SAP25, DYNC2I1, OR5C1, TMED4, MRPL30, SCARB1, KCNH2, DHH, FANCC, PNMA3, IL3, FAM90A26, KCNK17, CPT1A, LDLRAD1, PTPMT1, CELF1, GINS2, LPAR2, CT45A7, PLD6,
USP32, RIMBP3, RRP7A, CDCP1, GTPBP6, EPX, MTA1, REXO2, TCFL5, NTHL1, CTU2, TMEM221, ARHGAP20, SLC9D1, RICTOR, KCTD1, HOXA7, SFXN5, LHFPL3, HERC4, NOM1, GGT1, NPAP1, CLCF1, ENTPD6,
PKD2L1, HRAS, H2BW1, CCDC187, CFAP92, MYO5B, PPP1R1B, LOXHD1, GRK6, OTOS, RNF103-CHMP3, INTS12, ASMTL, SACK1E, CSRP1, FAF1, CDKN2C, TECPR1, LHB, SLC26A6, CHMP4B, ATAT1, PIWIL3, SLC25A6, CYP11B2,
TUBB4B, SNX4, YIPF2, KLHDC3, UXS1, FREM3, DCLK3, EPS8L3, POLK, SLC1A2, SLC12A8, KRT3, FOXN1, ZBTB2, TNFAIP2, ZNF160, TIMM22, SUCLG2, ASMT, SUSD2, RENBP, SMIM1, NIBAN3, ALPP, FTCDNL1,
ELOF1, LMNTD2, SSBP2, ACADSB, DESI2, LETM1, TMED1, CASZ1, AIG1, TELO2, KCNH3, EGR4, EIF4G2, FHL2, GALK1, CORIN, IRX1, EPB41L4B, IQSEC1, DMKN, PGM2, DDTL, CADPS, SH3BP2, COMTD1,
EIF4EBP3, ATXN1, NR4A1AS, RBBP8NL, LAPTM4A, ZNF593OS, PFKFB4, ECEL1, STK25, AREG, FAM25G, IGFBP7, WDR38, ACTA1, NHLRC1, ERN2, BTC, MRPL41, CDKN2A, TSPYL4, KRTAP1-5, H2AB2, KRT80, FAM193B, CCDC188,
B4GAT1, LAGE3, NADK2, SORCS2, GSC, MAP2K2, SAR1A, TENT4A, HMX2, RNASEH2A, SURF1, H3Y2, FAM47E-STBD1, ECHS1, TRIM3, ABCC4, DENND4B, ARL17B, TMTC1, MUC5AC, ANK1, OBP2B, HSPA14, MSANTD7, CERS3,
PITX3, RRP1B, ARPIN-AP3S2, TREM2, TMEM52, MAB21L4, KRTAP9-9, CST5, MFSD8, TIMM13, KRTAP9-2, FAM111B, VPS26C, SLC4A1, PRR36, ACD, BRF1, TMEM238L, TARP, KRTAP9-4, SLC7A8, ST20-MTHFS, H2BK1, GNB1L, RTL10,
KRT78, TRAP1, JUP, HMMR, MMS19, PNMA6F, KRTAP12-2, FOXI3, SEL1L3, YBX2, DCDC2C, EVPLL, MPC1L, SLC48A1, ZNF782, RGS8, LRRC45, TMEM238, DYRK1B, SHROOM2, PPP6R1, IL15RA, PRDX5, ADAMTS18, POU2AF1,
MAPRE2, NRN1L, RHOT2, COL2A1, KRTAP9-3, KLRG2, DAND5, ID1, ARNT2, RPLP2, GRIFIN, NRIP3, PLD5, ANKRD27, PHGR1, GNB1, RASD1, MAP7D2, PRSS50, PRPH2, TMEM210, SPTBN5, GUCA1ANB-GUCA1A, HYAL3, NAA80,
CTSD, TMEM86B, PABPN1L, HS3ST1, CDK3, DET1, S100A9, CAMSAP3, PLCG2, CLDN3, LPIN1, TCERG1L, TENT5B, NHSL1, HCRT, NACC2, EBNA1BP2, TRMT61B, LOC107987479, PDIA2, SPMAP2, GRN, KRT75, XRRA1, SPCS2,
INTS15, FYCO1, CACNA1H, FBXO3, ALDH3B1, BCAP31, GAS2L2, FA2H, NEK10, ZNF250, BCL2L10, PIK3AP1, ATP2B3, CARD9, ISYNA1, PCDHA6, RORC, NPIPA2, RELA, ADGRG6, AKR1B10, ABR, SOX1, DNAJC5, UBE2M,
PML, DEFB124, DHX58, OR10H1, LRRC47, TEX13B, STX17, FBXO15, BUB1B-PAK6, HYOU1, SRRM5, CAPN8, ACBD7, SPSB3, ELL3, TNIP2, CLDN9, RBM15B, RNF166, LPIN3, MCM9, VPS26B, MAMDC4, CLTB, GRM5,
ASPHD1, DCUN1D2, SCN9A, TTC6, SPA17, OPLAH, SULT2B1, STMN1, CASKIN1, MTMR12, ATP8B3, SNTA1, GBX1, GPR68, TAS1R3, AK1, PCNX4, MRPL14, TEKT5, VPS9D1, DGAT1, TOM1L2, MYCBP2, DRC3, CABLES2,
KCNB1, PDZD2, IGFBP3, ABHD1, KRT6B, RNF175, AGA-DT, MMP15, GPNMB, ADIRF, FCN2, PRSS8, STAB1, RCAN2, KRTAP10-8, ANGPT4, OMP, SFT2D3, LNX2, KCNV1, ZNF592, EIF3K, MAP4K1, TCAP, PKD1L2,
TMEM80, AGAP9, RNF151, MINDY4, TBC1D3I, ATP6V0A1, GBE1, NCMAP, KDELR3, IL4, EPS15L1, ITGBL1, PYDC1, ASB6, KIF3C, SERF2, SCRIB, GPR3, CSP2, SLC6A3, KATNB1, STXBP6, RGPD1, ST6GAL2, TMSB15C,
ZFP57, GPR37L1, SLC15A4, ARHGEF39, RNF216, CIB4, RNASE12, TMEM215, ADA2, FOXB2, ST8SIA2, BEST4, INSYN2A, FZD9, SYDE2, PRR18, PRAP1, NTNG2, UROC1, PRKCA, BIN2, ANKRD44, TSNARE1, ATPAF1, CRACR2B,
SLC22A31, ATL3, MUSK, FAM178B, SLC25A4, ATP6V0C, ZNF470, RNF39, GGT6, RARRES2, ZNF319, WBP2, IL2RB, CHRNA4, PTX4, PLA2G6, SPRN, UFC1, VWA5B1, HDAC10, KRT6C, APRT, SLC75A1, MXRA7, SPIB,
CDK5RAP3, IMMP2L, MED24, SLC25A1, SPESP1, LRRC75A, PSAPL1, PARP6, TSPEAR, DEFB1, CD164L2, KCNH1, NPAS2, ARHGAP22, ACY1, FGFR3, CABP2, NOP2, ACP6, AURKAIP1, CROCC2, KRTAP5-4, PIKFYVE, CEP170B, CELA3A,
PPARA, OR6J1, GDNF, CAVIN1, TLR9, PPP3CA, DNPH1, VPS16, SMIM41, TIMM29, PIM3, ZIM2, PEG3, CACNG5, GFY, PTH2, VSX1, CENPM, SMIM45, LRP12, DOCK10, RP9, BBS9, DACT3, GABARAP,
MMP28, RRAD, SNAPC2, HMX3, ACTL7A, KCNMA1, CFAP157, KCNK16, HNRNPD, PYGM, MAZ, GRID1, ANKRD36, LYN, LNX1, ARMC7, FAM181B, TBC1D4, SPHKAP, ESPN, CISD3, AKT1S1, FGF19, ZDHHC23, LFNG,
SLC25A37, ZNF395, CPSF3, MAFK, CSNK2A2, CYP51A1, PTPN3, PALM2AKAP2, FBXO44, ZNF74, CNNM2, DRD1, MPP2, ADGRG3, RNF4, DSC3, ANXA11, WDR97, ATOSB, RGMA, WFDC1, PEDS1, PPP2R1B, TFAP2A, CELA3B,
KRTAP16-1, IFT70A, LILRA4, TFR2, FAM110A, INS-IGF2, INS, TRIM6-TRIM34, BMP8B, NAIF1, SLC25A25, GRIN3A, TMEM229A, HOXD8, DBNDD1, SYCE1, ESRP1, KRT34, TMEM130, LRFN4, LRIT1, CD248, DUSP13B, ANKRD63, CYTH1,
RPRML, PTPRS, TRPV4, DNAJB9, THAP5, STXBP5, ATP6V1E2, PLD4, KRT6A, GPHA2, SLC60A1, TREX2, MAD2L2, ANPEP, B4GALNT4, SURF2, MEGF11, WDR45, CCDC170, TENT5A, LGALS12, EXOSC6, ARHGAP23, SOHLH1, MUC2,
RNF223, TTC9B, PLP2, CLEC4F, LINC02893, MPO, MATK, UNC5A, MYBBP1A, HPCAL4, A3GALT2, IER5L, PLXND1, TMEM141, KRT18, CREB3L2, AKR1D1, KRTAP1-3, KRTAP10-4, ITGA8, LRRC34, TLX2, ADSS1, HTR6, SH3BP1,
KRTAP17-1, EEF1AKMT4-ECE2, XRCC2, RORA, FXYD5, FASN, MOB2, KRTAP4-1, KRTAP4-2, SUPT20HL2, WDFY3, TMEM184A, CRABP2, POTEI, SCYGR1, CST4, AIRE, FBXL20, BOD1L2, SLC12A7, LRRC37A3, SCNN1G, IL7, SLC22A2, CENPV,
LONRF2, KRTAP9-1, NAPRT, RCC2, SLC7A4, FIGLA, DNMT3L, PLXNB1, GPR35, EFNA4, EFNA4-EFNA3, NPPB, SF3B2, ORAI2, ABCA2, PAIP1, TRAPPC2L, EME2, PIAS4, ILDR1, XKR4, ZNF324, OIP5, RASEF, EPC2,
ZNF875, BEAN1, ATP1A4, OPRK1, NANOS1, MISP, CHLSN, IRGM, MCCC1, FGF22, NHLRC3, CEP131, COLEC12, TMEM182, SLC67A2, PDZK1IP1, CIMIP2B, MRPL36, CEL, USP38, POLG2, JOSD1, SELENON, MORN3, HSPBP1,
TTF2, GAB3, SEPTIN6, ARL8A, TMEM245, CCDC106, PRODH, DEF8, INSL3, C1R, SPDYE1, MRGPRE, LCNL1, PI16, NTN4, KRTAP9-6, IFITM5, FIRRM, LRRC7, TMEM25, SLC22A17, DOCK2, FOXA1, TMEM204, KLK6,
TNFRSF10A, JRK, FAM89B, STAU2, PLCH1, ELMO1, TACSTD2, MOGAT3, CRB3, NRAS, SGPP2, TWNK, SMOX, FNDC11, SMARCD3, AKAP5, LOC102724428, NPDC1, ZNF41, AKNAD1, CLCC1, MFNG, GINS1, FAM78A, BCAS1,
ENTPD8, SPMIP5, CHAMP1, TMEM114, ZNF582, ARTN, SUSD3, RRAGC, GJA4, KDF1, PADI6, GPHRA, SYTL2, KLHL23, REEP1, FAM236C, SHMT1, FFAR3, GARIN5A, NOP56, MVP, GGACT, SLC27A2, SLC24A4, PRDM4,
TNFRSF13B, SCAMP3, CES2, CIAO2B, PACC1, TJP3, CALHM1, TAFAZZIN, SLC49A3, CPNE6, SH3BP5, METAP1D, KPNA7, LTB4R, CIDEB, OR3A2, ZFAND1, AEBP1, CNBD2, PARP1, CACUL1, ROM1, HSPA12A, THAP8, WDR62,
SPC24, DPF3, PIGO, MIURF, AZIN1, PEAK3, KLHL35, NEFL, CNRIP1, P2RX2, FAM184B, RAB43, ACE, KRTAP9-8, COL9A3, MRPL40, POLL, MOXD1, DGKD, TTC24, PROZ, COX7A1, GPD1, IL4R, BCL2L12,
VAMP1, MICU2, COL4A3, SAC3D1, PRR14L, ARHGAP9, ATOH7, SCARF1, ACTR3C, CPEB1, PRTN3, PRELID2, WRAP73, MAP3K15, MARCKSL1, CNMD, GPR39, RARG, OXTR, SCYGR4, PICK1, NBEA, LHX6, TMEM63A, MROH1,
EPS15, NRN1, CTSZ, AGAP5, HEBP1, DERL3, SHISA9, IL3RA, APOA5, CD300C, MAPK11, TM9SF1, MYOG, CLEC2L, SHANK2, KLHL3, PPIL6, GLI2, CYFIP1, PRB2, APOC2, STOML1, ZNF7, KRT19, RSL1D1,
FBXL6, HLA-DQB2, CEACAM16, ZNF43, CYB561, GKN1, DDX18, PNPLA5, ZNF180, HSPA12B, SDF4, DOCK11, PLEKHD1, RLN2, GNRH2, KLK5, PTGER1, OCIAD2, HS3ST6, NHERF1, HIRIP3, INO80E, JTB, CCDC39, MCFD2,
C2CD4D, NTMT1, FBXO32, PLA2G15, ATP2C2, FAM20A, RUFY2, XTBD1, CSPG4, BSPRY, B3GAT2, ISOC2, SLAIN1, SELENOP, CFAP119, CCN6, LIN9, THBD, SLC6A4, LRRC55, MEOX1, PHF10, GABBR2, RHOC, PACSIN1,
FBLN7, CNOT6, SPPL3, LEFTY2, MSANTD1, CAVIN3, CERS1, LHX4, CD96, DDX55, SMAD9, FAM9C, PANK1, SLC6A18, UPP1, TSR3, GNPTG, PHLDA3, FMO5, PLCB4, ADAMTS2, LPCAT1, NFYA, MBLAC1, THSD8,
PLPP4, NGF, CCDC93, DDX51, H2BC4, DTWD2, LGALS3BP, SLC1A5, CCDC78, FOXRED2, ADRA2A, IL6ST-DT, DNASE1L2, CTRB1, KRT5, ETF1, CHRM4, PPP6R2, CRIP2, KLHL13, TRMT11, TNNT1, SYNJ2, TDRD5, CUEDC1,
DEAF1, HS6ST1, ARHGAP30, SNX29, EBF3, ERG28, ACVR1C, SMARCB1, TMUB1, SPAG9, AVPR2, ALKAL1, TRIM35, PTK2B, IGSF3, SLC18A2, TRIP6, MYCL, ABCB6, POLR2E, INMT, SYNGR3, CSTF1, CCBE1, VASN,
CYP4F2, MOB3A, TPRG1L, MUC21, CLEC18C, INO80, NES, H1-8, LCK, PRAMEF19, PATJ, GTF3C6, AWAT2, SRP68, SCAI, HTR3C, EPS8L1, NUTM2D, NUTM2B, NUTM2A, KNCN, POLR1A, IQCN, APOC4, HMGA1,
MPDU1, SCT, CYP2R1, LRCOL1, ZFP36, NPHP4, PHOSPHO2, CFAP210, FAM110D, FADS6, GFOD2, WSCD2, CXADR, NCALD, HMGCS1, IKZF5, SH2D5, TTLL10, NMUR1, BATF3, TIMM21, CD5, SBK1, ZBTB48, RAB3IL1,
SAA2, GJC3, FLOT2, CCER2, ARSI, CLIP2, SLC38A8, RRAGD, CPNE2, EPB41L2, FEM1C, TMPRSS4, CTSE, DNASE1L1, ERO1B, DSCAML1, CSDC2, ZFP82, EGR1, AJAP1, PRSS53, SIGLEC8, RSPH3, CHCHD7, PSD4,
TAS1R1, PNMA8C, NPPC, ZIK1, RAB4A-AS1, G0S2, SYT7, NELL1, UNC13D, CDKN1C, GJD2, POLGARF, TRMT61A, CTXN1, AKAP10, OSBPL1A, EEF1D, NCR3LG1, CABP5, NAA25, GAB2, DUSP5, VMO1, CLPS, UNCX,
RSPO4, RNF212, MIA3, SMIM24, SLC41A2, RASGEF1C, PINK1, SERINC4, PXDN, HES2, HERPUD1, SLC9A2, FAXC, FKBP5, TUBA3E, MEGF6, CLDN23, TMEM163, RPL26, CYP8B1, CXCL1, NBPF1, LOC390937, AADAT, KCNQ4,
ZFTA, LATS1, MELTF, MACROH2A1, ESX1, OBSCN, RIN2, HPS4, MPHOSPH10, MATN3, SERBP1, SLC22A16, NRG3, CRTAC1, KL, CAMKK2, FAM193A, COXFA4L2, GAS7, CYP26B1, LYZL6, TRABD, ABL2, ADCY9, UPK3B,
AK3, IP6K2, SIGLEC1, TRIM47, SEMA3B, MTA3, SH3BGRL3, TBC1D10B, MYL11, PLAG1, TBX10, WEE2, ZFP90, LRRC61, PSMG1, DAPL1, ZZZ3, ALPG, CTDSPL, TICAM1, SLC22A25, LTBR, TRPM2, RITA1, IRF5,
NOB1, RNF40, APLN, HPCAL1, DNAJC1, GNMT, ZNF600, KRT24, UNC13A, SPDEF, SMARCD2, CD82, ZZEF1, CYB5D2, MRGPRG, ATP8B4, SH2B2, OR9A4, SLC35A2, LILRA5, PGAM4, BEX5, TMEM150A, SLC25A34, CDCA8,
AIRIM, NGB, TTC39B, ARHGEF4, POU4F1, DDX54, ST6GALNAC2, PTDSS2, CDHR1, ITGAL, NR0B2, MYH9, TMEM132C, DPP3, NLRC5, NR2C2, NEURL1B, NAALADL1, ONECUT3, MARCHF8, ARMCX5-GPRASP2, SERPINA1, MLXIPL, PLSCR1, FXYD4,
PRKCB, IFT70B, VAC14, PADI1, ANKRD13B, WFIKKN2, HNRNPM, MORC4, ATP2B1, HSF4, SLC4A11, ZC3HAV1L, ERP27, STAT6, MTM1, IGSF22, PWWP2B, PROP1, TARBP1, F3, ADAMTSL4-AS2, STAT5A, ZNF260, PHLDA1, PIEZO2,
MICALL2, GPR17, FBXO10, AAAS, GET4, TMEM250, USF2, ECSCR, FABP5, HES5, VSIG10L, TMEM126B, RIN1, HAMP, EPN3, PLCB2, EMID1, CCDC141, SPDYE10, MOB3B, BNIP3, LMAN2L, BTBD2, NSMCE3, POGLUT3,
SIK3, SLC38A11, MAG, HUS1B, MZT2A, MEAF6, PNPLA8, VAX1, RNASE7, AMDHD1, TET3, SLC25A22, IGFBP4, PLXNA1, ERN1, LTB, ZNF83, C1QTNF8, IER2, STX10, RGS2, SLC39A3, ABHD17A, CD47, PIK3C2B,
USP49, RBPJL, UROS, ENTHD1, NBPF10, VDAC1, TEDC1, POU5F2, SNX5, MBOAT2, SMCHD1, FCRLB, MYLK, HLCS, CTNND2, SSTR2, MYO1E, HIBCH, SLC2A5, CCNQ, UXT, UBOX5, TIGD2, FAM13A, LYSET,
POLR1G, ASCL5, TBCC, ANAPC2, KHSRP, SNAPC4, TTC12, FAM163B, RPS6KA4, APEH, PDPK1, TNFRSF4, PTCRA, P4HB, THY1, APCDD1L, ABHD14B, SSRP1, AP5Z1, SPACA7, ELAC1, SSNA1, HS1BP3, CPAMD8, KPRP,
RASA3, SH2D3A, IPO4, GEMIN5, COLEC11, PUF60, CLCN7, RARA, KRT36, MIIP, PCGF1, AMH, RTN4R, ADRA1A, FASTKD5, ELL, ZNF416, HECA, WT1, SERPINE2, CDH8, DHX36, VPS28, CLEC14A, RAP1GDS1,
IER3, VIPR2, CCNE2, GLG1, IRF2BP1, RAD51, EMILIN3, FGF11, EGR2, MAP4, COASY, PCIF1, CPNE8, KCNE3, TGFBR3L, FES, PRR23E, R3HDML, CCM2, NPTX2, TMCO4, RRS1, KIF20B, UBXN6, SHE,
HSD3B7, LRRC10, HSFX1, CASTOR2, RGL2, TBC1D3K, SRPK3, GPR20, RNASEL, CERCAM, ANKRD2, CPT2, CASP2, ZNF594, SPACA6, LYZL4, CTAG1A, RAB23, CFAP100, EIF5A2, RER1, MYL9, TUBA3D, PALM3, WDR87,
MROH5, G3BP1, NTAQ1, L1CAM, ARHGAP12, DCXR, EDN3, SLC16A8, TMEM201, DZIP1, F8A1, F8A2, CASP6, HAUS7, FAM76A, CACNA1B, ACER1, S100A6, EFS, TUBB4A, APOE, GNG12, POTEC, ZNF791, BOLA2B,
MTMR7, ERCC3, STRBP, CENPX, KRT16, PGLYRP4, TNS1, TAC3, SEMA4D, PIRT, FN3K, CDK10, FAAP100, ADTRP, LRRC8D, CENPVL2, PPP1CB, CHTF18, COMP, LRRFIP1, FRMPD1, LIMS2, FBXW4, WIZ, IZUMO2,
ISM2, GPR143, FHIP1A, TM7SF3, PLAGL1, PTCHD3, BTBD17, ZC3H12A, NPM3, STEAP4, DDX4, TMEM89, HMGCLL1, ADAM12, HLF, CELA1, TERB1, CGB3, MPST, CSTB, CNGA4, FHIP1B, COL26A1, OR6B3, ZNF512B,
PGAM5, RXRA, CNOT6L, FOXA2, TJP2, FAHD1, NTSR1, PTPN4, MCRIP1, CST7, HID1, RAB25, PPP1R1A, SFXN4, SLC7A1, KIAA1191, VSIG8, SPRYD3, DIRAS2, CATSPERQ, UQCC3, TMEM184C, AMFR, OLFM1, LONRF1,
USP36, NAXD, AGXT, AGAP2, ACP2, METAP2, PRRT3, TUT4, SLC30A2, DAOA, CPSF7, SDHAF2, ZNF276, RAPGEF1, GRTP1, TIPE2, TNFAIP8L2-SCNM1, RC3H1, MYMK, KLHL26, TMEM121B, FKBP10, P3H4, TMX1, KRT85,
NUDCD2, ENDOV, RTKN2, FAM180A, ASB2, NSD2, SYCE1L, PRAMEF26, NDUFS6, IGF2R, MRPS2, NPC1, VPS72, ABCB10, CENPVL3, ADM5, CHURC1-FNTB, MGAT5B, FAM135B, IL34, PF4V1, CCL17, FAM151B, ERICH3, KRTAP4-9,
LAMA5, FRMD3, SKA1, SPAG8, SHISAL2B, POLN, HAUS3, MBTD1, MESP1, NANP, MMRN2, PRDM2, HECTD4, TRMT112, MYL5, FOXO6, CHAD, KBTBD3, PXDNL, E2F1, PATZ1, MRGPRF, SLC22A23, ZNF746, SSH3,
CRTC1, RABGGTA, PTPRT, GABRD, SLCO1A2, MPRIP, GLRX2, OGFOD3, RNF141, PROSER1, GNAS, PIK3R5, ANKDD1A, TTC31, LYSMD4, TRAF5, NDN, GRAPL, RGS14, C1QC, NDUFB7, IFNL3, ECT2, TRPC4AP, MLIP,
PNKD, DNAJC13, TPM3, PARD3B, ZG16, FSCN3, CD2AP, ANKRD18A, CD8B2, PAIP2B, FOSL1, ADARB1, PALS1, OSGIN1, ARL11, NPY2R, CHI3L1, SORD, RNF126, ACAP3, RPEL1, RAB18, MDGA1, TMEM9, PLA2G4D,
OTUD1, PTPN5, BEST2, KRTAP12-4, CIMAP1B, CARNS1, KIF13B, ALG2, SEC61B, TFEB, AKR1B15, PMPCB, RBM8A, WFDC5, POMC, FAM124B, IPO8, DHCR7, LRBA, SRSF2, OVCH1, PXMP2, LRATD2, SCOC, KRTAP5-10,
THEM5, MYH14, TRPV2, KLK9, CBY3, NDUFS3, B3GALNT2, RGL3, GALNS, GTF2IRD2B, RFLNA, TNXB, RPAIN, PITPNB, EIF3G, DICER1, FIBCD1, ADGRL1, FANCD2OS, TP53AIP1, TREH, EMC10, TYMS, DYNLT4, COMMD7,
STRC, AMT, SIGLEC7, RASAL1, HCN2, FZD4, GARIN1B, ZFHX2, SP8, PLA2G2A, SCYGR8, FAM240C, SYSRN, SACS, GUCA2A, LLGL1, DYNLT2, PLA2G12A, TSC2, NFILZ, PDZRN3, RNF186, VSTM1, DPY19L2, NSUN5,
SLC66A1, TMEM203, NDOR1, TNR, NEUROG2, PLEKHG7, PRELID3A, FBXO5, C8G, FBXW5, CYSRT1, DGCR2, CDH2, PIGW, F2RL1, HCN4, HHAT, PLCB3, LAMB3, NSMAF, FBXO33, PYCR1, PHYKPL, NCBP2L, SCAF1,
ZBTB18, SHISAL1, VMAC, CDH17, NOC4L, ADCK2, POLR2J3, MIB1, TMTC4, RREB1, ZCCHC12, IL11, CTDP1, CA9, TIPIN, CILP2, FAHD2A, TBC1D20, NUP62, GSR, SPDYE2B, SPDYE2, NT5DC3, PDZD7, PPY,
ZSCAN18, EFCAB14, RPS29, AFF2, NBPF11, GJA3, MT4, JUND, ZMYND10, FAM24B, PAPLN, ACO1, RHEB, AKNA, FOXP1, ANGPTL4, TEX29, DMBX1, OCA2, IQANK1, GTF2H4, ATG16L2, KCP, ATRNL1, SZRD1,
CCDC85C, MAP2K3, USP6NL, METTL26, RASSF4, ADAMTS17, NRBP2, TMEM117, MACROD2, MT1G, CST2, HENMT1, NDUFA13, CCDC158, SEMA3D, CASKIN2, MPV17, VBP1, CBX8, SMPD4, CYB561D1, ADI1, SLC10A4, B3GALT5, DFFB,
FSD1, CRPPA, APBB3, SLC35A4, RHBDF2, TMEM253, SERPINA12, NIPSNAP1, PCDHGA5, KIF9, LCN8, RAB5IF, IL27RA, NIBAN1, SCAMP4, SLC2A8, SAMHD1, BRME1, GNAL, LRRN4CL, RAB20, GTPBP10, BCAM, SSX2IP, ATP5MC2,
CD79B, WDR83OS, UBTF, SLPI, RAMP1, PTPDC1, ANXA7, N4BP1, TTC34, FAM90A1, KCNJ8, SYNGAP1, SRP9, MARCHF9, GCFC2, NODAL, UROD, HCRTR1, FGF8, PKNOX1, GFUS, RASD2, KIAA0930, DLL4, SLC26A1,
TSNAXIP1, DDRGK1, TPBGL, SOX3, NPIPA6, C1RL, CIMIP2A, LINGO1, RBFOX2, PDE7B, MYH3, KCNS1, KRTAP12-1, TRIM74, PRKAA2, NADK, PLPP3, FAM47A, IGFBP2, B3GNT7, DHCR24, CXXC1, TTC13, DOC2A, TUBB2A,
SLC28A3, NADSYN1, PLA2G3, CHGA, RNF145, RHOXF2, WDR1, HEXA, CDKN2D, SLC45A4, DTNB, PVALEF, JAZF1, KRIT1, ANKIB1, UBA1, CDK11A, CDK11B, SUPT4H1, MAPKAP1, PABPC1L, ATP6V1E1, TRPV6, GPR15LG, PGPEP1,
SLC6A9, CISD1, TSNAX, TCL1B, PIK3CB, PSME3, STAU1, ABCC12, MOSMO, MYEOV, FAM131C, FDXR, CDK2AP2, IL12A, TMEM252, DAAM2-AS1, GALR3, DCUN1D5, SC5D, SLC30A5, KNSTRN, CYTH3, CLEC4C, KRTAP11-1, SCLY,
POP5, RSPO2, SELENOV, SAYSD1, PLEKHM3, CBLN1, LRFN3, URB1, HROB, NICN1, SIGLEC6, SLC38A10, DLAT, FARSA, HEYL, RLN1, POLE, HRNR, SNPH, ZBED4, CIB3, LUC7L, MICOS10, USP5, GOLPH3,
DCDC2B, ZNF77, ACSS1, CHST13, FAM151A, FHOD1, OSER1, PPP4R3A, HUWE1, JMJD1C, IL17C, CCDC87, CCS, PDIA4, DPY30, AP1M1, MX1, FGFR1, ARMCX2, RSAD2, GNG10, AMER1, CEBPD, IRS1, LRRC74B,
MON2, PCBD2, NKAIN4, ARFGAP1, PLEKHG3, SIAH2, SMTNL1, MMP17, NUPR2, CD1D, SLC22A6, RAD21L1, PRR15, KY, POLA2, OAT, VWCE, NR4A3, SLC25A2, DENND5A, ROGDI, PCP2, SCPEP1, MAFG, CEBPA,
SFTPD, MECR, SGCB, CAB39L, TTC19, FGF20, TRIM25, INPP5K, UBAC2, DYNLT2B, TMEM131L, SRSF11, LRRC40, ANKRD18B, GSTT2, LPCAT4, ADCY7, REM2, RPL15, ZDHHC12, HELZ, CCDC24, KDM2A, PRSS12, MACROD1,
PAXIP1, NATD1, SYT2, SLC43A2, PDK3, UNC79, BTBD7, INPP5A, GPX2, OTOF, SOX15, ZDHHC21, ZFTRAF1, NDUFAF1, SNRPN, UBE2L6, EPHA8, KCNA7, CNGB1, EXOC3L1, ZNF787, CALML6, CAMKK1, MYO1D, MRFAP1L1,
PGAP6, FBXO7, PHKA2, CCZ1B, HHIP, ARFGEF3, USP2, IRS2, RAPSN, DRD5, CHML, SLC2A6, LYPD2, NUP88, DNAJC18, GUCA2B, VSTM4, FCSK, SPINK9, NPFF, SYVN1, HOXB8, FUT7, LLGL2, THAP12,
GVQW3, SEMA6B, MCEE, FSTL4, HELZ2, GPR155, ZNRF4, LRP2, TARS3, PMEPA1, INCA1, VN1R2, CD74, SRRD, MAP3K14, SLC34A3, CLEC18A, MT2A, RIPK3, ZFPM1, REXO1, BPIFB6, MEPCE, FBXL8, DSN1,
AURKA, PIK3R3, ADCY8, TLL2, SLC12A2, SBK3, SDR39U1, CSGALNACT1, AKR7A3, SRRM2, CUL7, PHKA1, PTGES3, NPM2, ITGB1BP1, HELLS, TTLL6, ZNF485, ACOX1, EEF1AKMT1, ANKRD46, UBE3D, DNAAF5, ZNF438, KRTAP12-3

Link: https://ncbi.nlm.nih.gov/gene/6934
